Organism: Macaca mulatta
Source: Gene Ontology annotations
Aspect: molecular function
Evidence codes: IBA biological aspect of ancestor; IEA electronic annotation

Genes annotated directly (1):
- CYP11A1 (cytochrome P450 family 11 subfamily A member 1): enables, IEA; IBA

GO term: cholesterol monooxygenase (side-chain-cleaving) activity
Catalysis of the reaction: cholesterol + reduced adrenal ferredoxin + O2 = pregnenolone + 4-methylpentanal + oxidized adrenal ferredoxin + H2O.
Identifier: GO:0008386
Parent terms: is a steroid hydroxylase activity; is a oxidoreductase activity, acting on paired donors, with incorporation or reduction of molecular oxygen, reduced iron-sulfur protein as one donor, and incorporation of one atom of oxygen
